Organism: Homo sapiens
Source: Enrichr library ARCHS4 TFs Coexp
Set type: genes whose expression correlates most with the named gene across public RNA-seq samples
Resource: http://amp.pharm.mssm.edu/archs4

Genes (299):
GOLGB1, RP5-878I13.1, NAPG, RP11-447H19.1, ZNF544, MTND4LP1, CFAP97D1, ELAVL2, N4BP2L2, PARP8, ACVR2A, ZNF714, RP11-195C7.3, LHX2, TULP4, DDX5, BLTP3B, ZDHHC17, MAP1B, ZFP14, GTF2IP7, MAB21L3, BEX2, ATF7IP, BPTF,
N4BP2, LRRTM4, ZNF292, RPSAP51, NRADDP, GFOD2, GTF2IRD2, ZNF197, CLVS1, RALGAPA2, GLB1L3, HLTF, EVI5, ANKRD36BP2, ATRX, ANKRD36B, SPAG16, MEFV, ZNF652, DICER1, DRC5, CCDC88A, LRCH2, NICOL1, GPR6,
PTEN, RICTOR, PBRM1, CCDC90B, UCHL1, GDAP1, SLC17A6, ZDHHC15, FAM228B, LEMD1, SETP20, NREP, SHPRH, CRMP1, VPS13B, RP11-1264N5.1, NEDD4, TNKS, BRWD1, GDAP1L1, BRAF, ODF2L, ST8SIA2, USF3, DCC,
MVK, BEX1, CDC42P5, TUT4, HDAC2, BOD1L1, SOS2, RESF1, AC009060.1, XRN1, AC000041.8, ZNF271P, RP11-44F14.1, UBR2, LCOR, JMJD1C, DAAM1, TUBA1A, FSIP2, OFD1, KIAA1958, NOL4, KIF3A, ANKRD12, UBE3A,
KLHL24, PIN1P1, RP11-577N1.2, BAZ2B, NAIP, USP33, PPP1R9A, GTF2IP1, AP000769.1, AKR1B15, PHF3, ZKSCAN1, GRAMD4P3, TMEM154, BRD10, RP11-18B3.3, ZBTB41, RP11-460G11.2, PDS5B, H3-3A, ZNF347, ZNF814, ZBTB37, HAUS1P3, MED28P3,
VPS13C, ZNF516, KCNH8, CEP95, ZNF675, ARID1B, UBE2W, SCG5, LRRC49, PGM2L1, NOVA1, RIMS2, KDM7A, AC073657.1, MPV17L, RP11-83J16.3, SSBP2, CELF6, ZNF891, PABPC1P2, SHOC2, TAS2R30, PNISR, ZNF117, ZNF195,
MTRNR2L12, FAM185A, ZFP90, TBC1D32, ARID4B, FYTTD1P1, MYO18A, RP11-567G24.1, USP9Y, ISL1, KAT6B, USP34, MBD5, CLCN5, GNG4, FRYL, RP11-550I24.3, CD200, ZNF431, TET2, SORL1, TIA1, CRLF3, VPS8, ZNF708,
CIMIP5, RP11-777F6.3, TMEM260, KCNMB2, SCAF11, CCSER1, KMT2C, FAM9A, PPIP5K2, KY, HSDL1, KMT2A, ZC3H13, POU2F1, BICD1, RP11-974F13.1, ERV3-1, AMN1, PALS2, RORB, HELB, ZNF37A, KIF5C, GPC2, MTMR9,
ADAMTSL3, ATM, MTMR7, FNBP1L, ZNF382, RP3-449O17.1, PAK3, RALGAPA1, ZNF480, DNER, RP11-33B1.1, PTMAP5, PCDHGA8, RIC3, PPP2R2B, SSH2, TBCK, PBX3, UBN2, MAP6, ZNF737, SLC30A4, RUFY3, UTY, EPC1,
MLLT11, SCAPER, PAPOLA, ZNF100, BCLAF3, XKR9, CXADR, SANBR, CCDC191, IPO5P1, ANKRD36, TMEM169, ZNF621, RSF1, GSTA4, MRPL42, ATAD2B, KMT2E, RP11-1023L17.1, DYNC2I1, ANKRD46, BEX4, FZD3, LRRK2, NSD3,
ZC3H6, ZNF91, USP15, KRABD5, FAM227A, SCN3A, ZNF677, CDH12P2, FAR2P2, BLTP1, MAPK10, BBS4, GUSBP2, AKAP9, ZFHX2, CPT1C, ZNF626, ZNF141, SYNE2, NR1I3, SAMD5, MYEF2, LCORL, TNRC6B, PRR14L,
PATJ, KIDINS220, MDM4, ELAVL4, CCDC181, INA, DZIP3, TTC3, KIAA0825, INSM2, ZNF667, PHIP, RPGRIP1L, ANKRD36C, STMN2, SMCHD1, ANK3, CD46, RAB3IP, PCDHB14, FBXO16, RAB6C-AS1, SETX, PHC3

Gene set: ZNF33A human tf ARCHS4 coexpression
